FAM74A4 (Homo sapiens): relations recorded in curated interaction databases

FAM74A4 interacts with CCDC85B (IntAct/BioGRID) [PMID 25416956]; CCNDBP1 (IntAct/BioGRID) [PMID 25416956]; CEP44 (IntAct/BioGRID) [PMID 25416956, 30886144]; EFEMP2 (IntAct/BioGRID) [PMID 25416956]; EMG1 (IntAct/BioGRID) [PMID 25416956]; GRN (IntAct) [PMID 32814053]; HMBOX1 (IntAct/BioGRID) [PMID 25416956]; IKZF1 (IntAct/BioGRID) [PMID 25416956]; KRT31 (IntAct/BioGRID) [PMID 25416956]; KRT40 (IntAct/BioGRID) [PMID 25416956]; KRTAP10-3 (BioGRID) [PMID 25416956]; KRTAP10-5 (IntAct/BioGRID) [PMID 25416956]; KRTAP10-7 (IntAct/BioGRID) [PMID 25416956]; KRTAP10-8 (IntAct/BioGRID) [PMID 25416956]; KRTAP10-9 (IntAct/BioGRID) [PMID 25416956]; KRTAP4-2 (IntAct/BioGRID) [PMID 25416956]; KRTAP5-9 (IntAct/BioGRID) [PMID 25416956]; LZTS2 (IntAct/BioGRID) [PMID 25416956]; MEOX2 (IntAct/BioGRID) [PMID 25416956]; MTUS2 (IntAct/BioGRID) [PMID 25416956]; NOTCH2NLA (IntAct/BioGRID) [PMID 25416956]; PDE4DIP (IntAct/BioGRID) [PMID 25416956]; PHC2 (IntAct/BioGRID) [PMID 25416956]; RPGRIP1 (IntAct/BioGRID) [PMID 25416956]; STX11 (IntAct/BioGRID) [PMID 25416956].
FAM74A4 interacts with TCF4 (IntAct/BioGRID) [PMID 25416956]; TMCC2 (IntAct/BioGRID) [PMID 25416956]; WFS1 (IntAct) [PMID 32814053].